neuronal stem cell
Danio rerio, ZFIN single-gene phenotypes, by affected structure or process

Identifier: ZFA:0009019
Synonyms: neuronal stem cells
Parent terms: is a anatomical entity; is a multi fate stem cell
Child terms with annotated genes: neuroblast (28)
Aspect: zebrafish anatomy

Genes whose perturbation gives this phenotype (12):
- cdk10 (cyclin dependent kinase 10): (apoptotic) WT + MO1-cdk10 + MO4-tp53 ZDB-PUB-130816-36
- chmp1a (charged multivesicular body protein 1A): (decreased amount) chmp1a<zf4111/+> ZDB-PUB-231004-64
- epas1b (endothelial PAS domain protein 1b): (decreased amount) WT + MO1-epas1b ZDB-PUB-110520-12; (decreased amount) WT + MO2-epas1b ZDB-PUB-110520-12
- glra4a (glycine receptor, alpha 4a): (decreased amount) mi2001Tg + MO1-glra4a ZDB-PUB-160412-5; (increased amount) mi2001Tg + MO1-glra4a ZDB-PUB-160412-5; (increased amount) mi2001Tg + MO1-glra4a ZDB-PUB-190306-5
- hcfc1a (host cell factor C1a): (apoptotic process increased occurrence) hcfc1a<co60/+> ZDB-PUB-200612-1
- hcfc1b (host cell factor C1b): (cell population proliferation disrupted) WT + MO1-hcfc1b ZDB-PUB-170428-1
- isl1a (ISL LIM homeobox 1a): (decreased amount) isl1a<sa29/sa29> ZDB-PUB-131029-13
- nomo (nodal modulator): (decreased amount) nomo<zf3952/zf3952>; fdu101Tg/fdu101Tg ZDB-PUB-240123-5
- ogg1 (8-oxoguanine DNA glycosylase): (decreased amount) WT + MO1-ogg1 ZDB-PUB-131029-13
- pcgf5a (polycomb group ring finger 5a): (decreased distribution) WT + MO1-pcgf5a ZDB-PUB-240327-8
- sdc4 (syndecan 4): (increased amount) AB + MO3-sdc4 ZDB-PUB-160505-3
- trim69 (tripartite motif containing 69): (decreased amount) WT + MO1-trim69 ZDB-PUB-160407-2

Further genes annotated to more specific terms (28):
- akt1 (AKT serine/threonine kinase 1)
- clec16a (C-type lectin domain containing 16A)
- dtx1 (deltex E3 ubiquitin ligase 1)
- eftud2 (elongation factor Tu GTP binding domain containing 2)
- eif2b5 (eukaryotic translation initiation factor 2B subunit epsilon)
- fbxw7 (F-box and WD repeat domain containing 7)
- foxi1 (forkhead box i1)
- gnl3 (G protein nucleolar 3)
- hepacama (hepatic and glial cell adhesion molecule a)
- hey1 (hes related family bHLH transcription factor with YRPW motif 1)
- hmx3a (H6 family homeobox 3a)
- kif11 (kinesin family member 11)
- lamb1a (laminin subunit beta 1a)
- mak16 (MAK16 homolog (S. cerevisiae))
- mfge8a (milk fat globule EGF and factor V/VIII domain containing a)
- mib1 (MIB E3 ubiquitin protein ligase 1)
- notch3 (notch receptor 3)
- pes1 (pescadillo ribosomal biogenesis factor 1)
- pou5f3 (POU domain, class 5, transcription factor 3)
- ppp1r12a (protein phosphatase 1, regulatory subunit 12A)
- prkci (protein kinase C, iota)
- racgap1 (Rac GTPase activating protein 1)
- scn1lab (sodium channel, voltage-gated, type I like, alpha b)
- slco1c1 (solute carrier organic anion transporter family, member 1C1)
- tcf7l1b (transcription factor 7 like 1b)
- uhi
- vrk1 (VRK serine/threonine kinase 1)
- zdhhc15b (zDHHC palmitoyltransferase 15b)
